# 3-hydroxyisobutyric aciduria pathway

Organism: Rattus norvegicus
Source: Rat Genome Database Pathway Ontology annotations
Evidence codes: ISO sequence orthology

A rare condition resulting from possible alterations in amino acid metabolism for which the causative genes are a matter of debate.

Genes annotated directly: ISO from SMPDB (30):
Abat Acaa2 Acad8 Acadm Acads Acadsb Acat1 Aldh2 Aldh6a1 Aox1 Auh Bcat1 Bckdha Bckdhb Dbt Dld Echs1 Hibadh Hibch Hmgcl Hmgcs2 Hsd17b10 Ivd Mccc1 Mccc2
Mcee Mmut Oxct1 Pcca Pccb

Identifier: PW:0002569
Parent terms: is a inborn error of amino acid metabolism pathway
